Organism: Homo sapiens
Source: Harmonizome dataset CTD Gene-Chemical Interactions
Set type: chemical
Association: gene-chemical associations by manual literature curation
Measurement: association by literature curation

Genes (16):
AHR, CASP3, CYP1A1, CYP1B1, HMOX1, ICAM1, IKBKB, MAPK1, MAPK3, NFE2L2, NFKBIA, NR4A2, RELA, TH, TNF, TYR

Gene set: carnosol
A diterpenoid that has formula C20H26O4. (Chemical Entities of Biological Interest Ontology, CHEBI_3429)
Link: http://ctdbase.org/detail.go?type=chem&acc=C068623
